# PMC7299312-pgen.1008601.s017.xlsx-Endo I DM DE association-Unnamed 9 DMPK

Organism: Homo sapiens
Source: Enrichr library Rummagene kinases
Set type: gene sets mined from supplementary tables of open-access papers
Resource: https://rummagene.com/

Genes (74):
- SPATC1 (spermatogenesis and centriole associated 1)
- WRN (WRN RecQ like helicase)
- GUCA1B (guanylate cyclase activator 1B)
- RAB30 (RAB30, member RAS oncogene family)
- DPP4 (dipeptidyl peptidase 4)
- ZKSCAN7 (zinc finger with KRAB and SCAN domains 7)
- DCAF8L1 (DDB1 and CUL4 associated factor 8 like 1)
- TRAPPC9 (trafficking protein particle complex subunit 9)
- UGT2B10 (UDP glucuronosyltransferase family 2 member B10)
- ANO1 (anoctamin 1)
- ST8SIA4 (ST8 alpha-N-acetyl-neuraminide alpha-2,8-sialyltransferase 4)
- GNG3 (G protein subunit gamma 3)
- ZNF852 (zinc finger protein 852)
- CFAP107 (cilia and flagella associated protein 107)
- CELF1 (CUGBP Elav-like family member 1)
- MOSPD1 (motile sperm domain containing 1)
- HHIP (hedgehog interacting protein)
- CYP7A1 (cytochrome P450 family 7 subfamily A member 1)
- EP400 (E1A binding protein p400)
- PLPP1 (phospholipid phosphatase 1)
- TP53INP1 (tumor protein p53 inducible nuclear protein 1)
- ARHGAP31 (Rho GTPase activating protein 31)
- UGT2B15 (UDP glucuronosyltransferase family 2 member B15)
- KLHL1 (kelch like family member 1)
- SLC9A3 (solute carrier family 9 member A3)
- ABCD3 (ATP binding cassette subfamily D member 3)
- TYK2 (tyrosine kinase 2)
- TRPC3 (transient receptor potential cation channel subfamily C member 3)
- UGT2B4 (UDP glucuronosyltransferase family 2 member B4)
- DCHS1 (dachsous cadherin-related 1)
- PAM (peptidylglycine alpha-amidating monooxygenase)
- SIVA1 (SIVA1 apoptosis inducing factor)
- ARHGEF4 (Rho guanine nucleotide exchange factor 4)
- SPDYE4 (speedy/RINGO cell cycle regulator family member E4)
- COLGALT1 (collagen beta(1-O)galactosyltransferase 1)
- IGF2BP1 (insulin like growth factor 2 mRNA binding protein 1)
- RBM12B (RNA binding motif protein 12B)
- UGT2B7 (UDP glucuronosyltransferase family 2 member B7)
- SLCO1A2 (solute carrier organic anion transporter family member 1A2)
- FCRL5 (Fc receptor like 5)
- RASA3 (RAS p21 protein activator 3)
- PGPEP1L (pyroglutamyl-peptidase I like)
- LRCH4 (leucine rich repeats and calponin homology domain containing 4)
- EHBP1L1 (EH domain binding protein 1 like 1)
- ONECUT1 (one cut homeobox 1)
- CYFIP2 (cytoplasmic FMR1 interacting protein 2)
- OS9 (OS9 endoplasmic reticulum lectin)
- TIAM2 (TIAM Rac1 associated GEF 2)
- UGT2B17 (UDP glucuronosyltransferase family 2 member B17)
- PYHIN1 (pyrin and HIN domain family member 1)
- GABRA6 (gamma-aminobutyric acid type A receptor subunit alpha6)
- GNG4 (G protein subunit gamma 4)
- CFAP299 (cilia and flagella associated protein 299)
- UGT2B28 (UDP glucuronosyltransferase family 2 member B28)
- SDK1 (sidekick cell adhesion molecule 1)
- FCRL3 (Fc receptor like 3)
- DCAF8L2 (DDB1 and CUL4 associated factor 8 like 2)
- DENND1B (DENN domain containing 1B)
- TAGAP (T cell activation RhoGTPase activating protein)
- EBF3 (EBF transcription factor 3)
- ABCG1 (ATP binding cassette subfamily G member 1)
- RGS14 (regulator of G protein signaling 14)
- ZDHHC9 (zDHHC palmitoyltransferase 9)
- RNF144A (ring finger protein 144A)
- LATS1 (large tumor suppressor kinase 1)
- PKHD1L1 (PKHD1 like 1)
- UGT2B11 (UDP glucuronosyltransferase family 2 member B11)
- ALAS2 (5'-aminolevulinate synthase 2)
- OTUD5 (OTU deubiquitinase 5)
- ODAD2 (outer dynein arm docking complex subunit 2)
- PCYT1B (phosphate cytidylyltransferase 1B, choline)
- MCCC2 (methylcrotonyl-CoA carboxylase subunit 2)
- MNDA (myeloid cell nuclear differentiation antigen)
- NECAB2 (N-terminal EF-hand calcium binding protein 2)

Study: PMC7299312
